Organism: Mus musculus
Source: Gene Ontology annotations
Aspect: biological process
Evidence codes: IDA direct assay; IEA electronic annotation; IMP mutant phenotype; ISO sequence orthology; ISS sequence or structural similarity

Genes annotated directly (10):
- Mmgt1 (membrane magnesium transporter 1): acts upstream of or within, IDA PMID:18057121
- Atp7a: acts upstream of or within, IMP PMID:11391006; IDA PMID:15634671 | involved in, ISS; IEA; ISO
- Mmgt2 (membrane magnesium transporter 2): acts upstream of or within, IDA PMID:18057121
- Slc30a1 (solute carrier family 30 (zinc transporter), member 1): involved in, IMP PMID:39111308; IEA; ISO
- Atp7b: acts upstream of or within, IMP (occurs in glandular secretory epithelial cell; occurs in mammary gland epithelium) PMID:11085952; IDA PMID:11237756; IMP PMID:11237756; IDA PMID:15634671 | involved in, IEA; ISO
- Slc11a2 (solute carrier family 11 (proton-coupled divalent metal ion transporters), member 2): involved in, IEA; ISO
- Fkbp4 (FK506 binding protein 4): involved in, ISO; IEA
- Slc31a2 (solute carrier family 31, member 2): involved in, ISS; ISO
- Slc31a1 (solute carrier family 31, member 1): involved in, IDA PMID:11391005
- Atox1: acts upstream of or within, IMP PMID:11391006 | involved in, IEA

Shown not to apply (1):
- Slc31a2 : acts upstream of or within, IMP PMID:24167251

Further genes annotated to more specific terms (5):
- Slc39a11 (solute carrier family 39 (metal ion transporter), member 11)
- Slc46a3 (solute carrier family 46, member 3)
- Steap2 (six transmembrane epithelial antigen of prostate 2)
- Steap3 (STEAP family member 3)
- Steap4 (STEAP family member 4)

GO term: copper ion transport
The directed movement of copper (Cu) ions into, out of or within a cell, or between cells, by means of some agent such as a transporter or pore.
Identifier: GO:0006825
Parent terms: is a transition metal ion transport
Child terms with annotated genes: copper ion import (7); copper ion transmembrane transport (10)
